microRNA set: cellular response to morphine (GO:0071315)
Species: Mus musculus
Database: miEAA, GO Annotations indirect mature

microRNAs (2):
mmu-miR-7b-5p, mmu-miR-26a-5p
